Organism: Macaca mulatta
Source: Gene Ontology annotations
Aspect: biological process
Evidence codes: IEA electronic annotation

Genes annotated directly (1):
- CD300A (CD300a molecule): involved in, IEA

Further genes annotated to more specific terms (1):
PTGER4

GO term: negative regulation of eosinophil migration
Any process that stops, prevents or reduces the frequency, rate or extent of eosinophil migration.
Identifier: GO:2000417
Parent terms: is a negative regulation of leukocyte migration; is a regulation of eosinophil migration
Regulates: negatively regulates eosinophil migration
Child terms with annotated genes: negative regulation of eosinophil extravasation (1)
